B lymphocyte kinase (BLK)
Therapeutic Target Database, patented-recorded target

Gene: BLK
Synonyms: p55-Blk; Tyrosine-protein kinase Blk
Class: Kinase
EC number: EC 2.7.10.2
Function: B-cell receptor (BCR) signaling requires a tight regulation of several protein tyrosine kinases and phosphatases, and associated coreceptors. Binding of antigen to the B-cell antigen receptor (BCR) triggers signaling that ultimately leads to B-cell activation. Signaling through BLK plays an important role in transmitting signals through surface immunoglobulins and supports the pro-B to pre-B transition, as well as the signaling for growth arrest and apoptosis downstream of B-cell receptor. Specifically binds and phosphorylates CD79A at 'Tyr-188'and 'Tyr-199', as well as CD79B at 'Tyr-196' and 'Tyr-207'. Phosphorylates also the immunoglobulin G receptors FCGR2A, FCGR2B and FCGR2C. With FYN and LYN, plays an essential role in pre-B-cell receptor (pre-BCR)-mediated NF-kappa-B activation. Contributes also to BTK activation by indirectly stimulating BTK intramolecular autophosphorylation. In pancreatic islets, acts as a modulator of beta-cells function through the up-regulation of PDX1 and NKX6-1 and consequent stimulation of insulin secretion in response to glucose. Phosphorylates CGAS, promoting retention of CGAS in the cytosol. Non-receptor tyrosine kinase involved in B-lymphocyte development, differentiation and signaling.

Drugs by highest clinical status
Patented: Pyrazolo[4,3-c]pyridine derivative 2 (inhibitor)
Investigative: PMID24915291C31 (inhibitor); PMID15546730C2 (inhibitor); PMID24915291C38 (inhibitor)
